Organism: Candida albicans SC5314
Source: Candida Genome Database phenotype annotations

Genes whose perturbation gives this phenotype (15):
- ALO1 (D-arabinono-1,4-lactone oxidase): overexpression, heterozygous diploid, classical genetics PMID:11349062
- ATC1 (alpha,alpha-trehalase): null, homozygous diploid, classical genetics PMID:17464051
- CAALFM_C208100WA (uncharacterized protein): null, homozygous diploid, classical genetics PMID:27121326
- EDC3 (Edc3p): null, homozygous diploid, classical genetics PMID:25158786
- ERG251 (Erg251p): null, homozygous diploid, classical genetics PMID:39078851
- FDH3 (bifunctional alcohol dehydrogenase/S-(hydroxymethyl)glutathione dehydrogenase): null, homozygous diploid, classical genetics PMID:26039593
- GEI1: null, homozygous diploid, classical genetics PMID:42557784
- LSM1: null, homozygous diploid, classical genetics PMID:42075169
- NTH1 (alpha,alpha-trehalase NTH1): null, homozygous diploid, classical genetics PMID:16423071
- PEX1 (AAA family ATPase peroxin 1): null, homozygous diploid, classical genetics PMID:27473887
- PIR32 (Pir32p): null, homozygous diploid, classical genetics PMID:22391823
- RAD18 (E3 ubiquitin-protein ligase): null, homozygous diploid, classical genetics PMID:39573927
- SAC6 (fimbrin): null, homozygous diploid, classical genetics PMID:27275845
- SFP1 (zinc-coordinating transcription factor): null, homozygous diploid, classical genetics PMID:31091716
- SSN6 (transcription regulator): null, homozygous diploid, classical genetics PMID:12581357

Phenotype: oxidative stress resistance: increased (hydrogen peroxide)
Parent terms: is a oxidative stress resistance: increased
